abnormality of temperature regulation
Homo sapiens, Harmonizome dataset HPO Gene-Disease Associations

An abnormality of temperature homeostasis. (Human Phenotype Ontology, HP_0004370)

Link: http://compbio.charite.de/hpoweb/showterm?id=HP:0004370
Set type: phenotype
Association: gene-phenotype associations by mapping disease genes to disease phenotypes
Measurement: association by data aggregation

Genes (191):
ABCA12, ABCC2, ACADSB, ADA, ADA2, ADAMTS13, AK2, ALG11, ALPL, AQP2, ASCL1, ATP1A2, ATP7A, AVP, AVPR2, BCL2, BCL6, BDNF, BIRC3, BLNK, BTK, C4A, CACNA1A, CARD9, CD27,
CD79A, CD79B, CHD7, CHRNA1, CHRND, CHRNG, CLCF1, CLCN7, CLEC7A, COL1A1, CRLF1, CTLA4, CTNS, CYBA, CYBB, CYP11B2, CYP21A2, DBH, DCLRE1C, DDC, DGUOK, DIS3L2, DST, EDA, EDAR,
EDARADD, EDN3, ELANE, ELP1, F5, FBP1, FOXP1, GAA, GALC, GATA2, GCDH, GCH1, GDNF, GLA, H19, HBB, HEXB, HLA-B, HLA-DPB1, HLA-DRB1, HMGCL, HSPG2, IGHM, IGLL1, IL10,
IL12B, IL12RB2, IL17F, IL17RA, IL23R, IL2RG, IL36RN, IL6, IL7R, IRF8, JAK2, KCNJ1, KRT14, KRT18, KRT8, LBR, LIFR, LIG4, LIPA, LPIN1, LPIN2, LRRC8A, LYST, MALT1, MEFV,
MIF, MLX, MT-CO1, MT-CO2, MT-CO3, MT-ND1, MT-ND4, MT-ND5, MT-ND6, MT-TF, MT-TH, MT-TL1, MT-TQ, MT-TS1, MT-TS2, MT-TW, MVK, MYD88, MYH3, NCF1, NCF2, NCF4, NDN, NFKBIA, NGF,
NLRP12, NLRP3, NME1, NOD2, NOTCH3, NTRK1, ORAI1, PAX8, PHOX2B, PIK3R1, POU6F2, PRKAR1A, PRNP, PRSS1, PRTN3, PSMB8, PSTPIP1, PTPN22, PTPN3, PTS, QDPR, RAB27A, RAG1, RAG2, RAPSN,
RET, RMRP, RYR1, SCN4A, SCN9A, SHANK3, SLC12A1, SLC19A3, SLC29A3, SLCO1B1, SLCO1B3, SNRPN, SNX10, SPINK1, STAC3, STAT1, STAT3, STAT4, STIM1, STING1, STX11, STXBP2, TCF3, TCIRG1, TLR4,
TMEM165, TNFRSF1A, TNFSF11, TRAF3IP2, TRAF6, TREX1, TSC1, TSC2, TSPYL1, UNC13D, VIPAS39, VPS33B, WAS, WIPF1, WT1, XIAP
